Organism: Macaca mulatta
Source: Gene Ontology annotations
Aspect: biological process
Evidence codes: IBA biological aspect of ancestor; IEA electronic annotation

Genes annotated directly (3):
- SMURF1 (SMAD specific E3 ubiquitin protein ligase 1): involved in, IEA
- NBR1 (NBR1 autophagy cargo receptor): involved in, IBA
- SQSTM1 (sequestosome 1): involved in, IEA

Further genes annotated to more specific terms (3):
- CLU (clusterin)
- HSPA8 (heat shock protein family A (Hsp70) member 8)
- LAMP2 (lysosomal associated membrane protein 2)

GO term: protein targeting to vacuole involved in autophagy
The process of directing proteins towards the vacuole using signals contained within the protein, occurring as part of autophagy, the process in which cells digest parts of their own cytoplasm.
Identifier: GO:0071211
Parent terms: is a protein targeting to vacuole; part of autophagy
Child terms with annotated genes: protein targeting to lysosome involved in chaperone-mediated autophagy (3)
